Organism: Homo sapiens
Source: Harmonizome dataset GO Biological Process Annotations 2025
Set type: biological process
Association: gene-biological process associations from curated gene annotations
Measurement: association by literature curation

Genes (7):
CEP290, HNF1B, OSR1, OSR2, PAX2, PAX8, SEC61A1

Gene set: pronephros development
The process whose specific outcome is the progression of the pronephros over time, from its formation to the mature structure. In mammals, the pronephros is the first of the three embryonic kidneys to be established and exists only transiently. In lower vertebrates such as fish and amphibia, the pronephros is the fully functional embryonic kidney and is indispensable for larval life. (Gene Ontology, GO_0048793)
Link: http://amigo.geneontology.org/amigo/term/GO:0048793
